SOCS1
Homo sapiens, miEAA, miRTarBase mature

microRNAs (42):
- hsa-miR-4695-5p
- hsa-let-7e-5p
- hsa-miR-518a-5p
- hsa-miR-4709-3p
- hsa-miR-379-3p
- hsa-let-7i-5p
- hsa-miR-2113
- hsa-miR-30d-5p
- hsa-miR-527
- hsa-miR-221-3p
- hsa-miR-4500
- hsa-miR-30e-5p
- hsa-miR-503-3p
- hsa-miR-98-5p
- hsa-miR-411-3p
- hsa-miR-21-5p
- hsa-miR-3689d
- hsa-let-7f-5p
- hsa-miR-6861-5p
- hsa-let-7g-5p
- hsa-miR-5087
- hsa-miR-380-3p
- hsa-miR-8060
- hsa-let-7b-5p
- hsa-miR-4266
- hsa-miR-155-5p
- hsa-let-7d-5p
- hsa-miR-19b-3p
- hsa-let-7c-5p
- hsa-miR-4495
- hsa-miR-30b-5p
- hsa-let-7a-5p
- hsa-miR-19a-3p
- hsa-miR-142-5p
- hsa-miR-331-3p
- hsa-miR-4458
- hsa-miR-122-5p
- hsa-miR-6851-5p
- hsa-miR-29b-1-5p
- hsa-miR-30c-5p
- hsa-miR-4779
- hsa-miR-30a-5p
